Organism: Homo sapiens
Source: miEAA, miRWalk GO mature

microRNAs (29):
- hsa-let-7b-5p
- hsa-miR-10a-5p
- hsa-miR-122-5p
- hsa-miR-126-3p
- hsa-miR-1260b
- hsa-miR-1301-3p
- hsa-miR-130b-5p
- hsa-miR-149-5p
- hsa-miR-151a-5p
- hsa-miR-15b-5p
- hsa-miR-16-5p
- hsa-miR-181b-5p
- hsa-miR-196a-5p
- hsa-miR-196b-5p
- hsa-miR-21-5p
- hsa-miR-223-3p
- hsa-miR-23b-3p
- hsa-miR-25-3p
- hsa-miR-26a-5p
- hsa-miR-320a-3p
- hsa-miR-324-3p
- hsa-miR-324-5p
- hsa-miR-335-5p
- hsa-miR-505-3p
- hsa-miR-615-3p
- hsa-miR-877-5p
- hsa-miR-92a-1-5p
- hsa-miR-92a-3p
- hsa-miR-92b-3p

microRNA set: GO0070062 extracellular vesicular exosome
